familial hemiplegic migraine 2
Drosophila melanogaster, Alliance of Genome Resources disease annotations

A familial hemiplegic migraine that has material basis in heterozygous mutation in ATP1A2 on 1q23.2.

Identifier: DOID:0111182
Synonyms: Familial Hemiplegic Migraine, Type 2; FHM2; MHP2
Parent terms: is a familial hemiplegic migraine
Evidence codes: IEA electronic annotation

Associated genes (1):
- Atpalpha (Na pump alpha subunit): implicated via orthology, IEA based on ATP1A2 (Hsa), Atp1a2 (Mmu)
